# oncogene-induced cell senescence

Organism: Homo sapiens
Source: Gene Ontology annotations
Aspect: biological process
Evidence codes: IDA direct assay; IEA electronic annotation; ISS sequence or structural similarity

A cellular senescence process associated with the dismantling of a cell as a response to oncogenic stress, such as the activation of the Ras oncogenic family.

Genes annotated directly (4):
- SPI1 (Spi-1 proto-oncogene): involved in, ISS (occurs in fibroblast; occurs in hematopoietic stem cell; occurs in megakaryocyte-erythroid progenitor cell; occurs in granulocyte monocyte progenitor cell); IEA
- HMGA1 (high mobility group AT-hook 1): involved in, IDA PMID:16901784
- HMGA2 (high mobility group AT-hook 2): involved in, IDA PMID:16901784
- PML (PML nuclear body scaffold): involved in, IEA

Identifier: GO:0090402
Synonyms: OIS
Parent terms: is a cellular senescence
